# RAVE complex

Organism: Drosophila melanogaster
Source: Gene Ontology annotations
Aspect: cellular component
Evidence codes: IBA biological aspect of ancestor

A multisubunit complex that in Saccharomyces is composed of three subunits, Rav1p, Rav2p and Skp1p. Acts transiently to catalyze assembly of cytoplasmic V1, with membrane embedded V0 to form the V-ATPase holoenzyme.

Genes annotated directly (2):
- Rbcn-3A (Rabconnectin-3A): part of, IBA
- rogdi (rogdi): part of, IBA

Identifier: GO:0043291
Parent terms: is a protein-containing complex; part of cytoplasm
